Organism: Homo sapiens
Source: Enrichr library ProteomicsDB 2020
Set type: proteins with high abundance in a cell line or tissue by mass spectrometry
Resource: https://www.proteomicsdb.org/

Genes (236):
CBR1 FADD LZTFL1 ARHGEF40 TNC RGL2 MYO5C IGF2BP2 TTC21B GIPC1 REST EPG5 PGK1 PYGB GTSF1 POLI SNX14 ARHGAP31 ANXA5 HNRNPH2 CNPY4 GALE PURA AHDC1 ARHGEF11
ZFYVE16 SNX18 MCC PCGF5 EIF4H PSME3 ARF4 RPP25 METTL9 CSPP1 EEIG2 FNTB FBXL18 NUDT12 ANKS1A SEPTIN3 IL18R1 KBTBD4 SREBF2 FAM114A1 GTF2IRD1 LGALS3 MLXIP RANBP10 ACY1
FKBP1A ATP6V1A KBTBD2 NHEJ1 FARP2 SIK2 XYLB GNS ASB9 RPL36 LYPLA2 CNBP USP22 ARMC9 HEXIM2 MTAP USP54 PDLIM3 HNRNPA3 TPCN1 PMM1 ATP7A AKR1A1 AMDHD2 POLR1D
EIF6 MAGED2 UCKL1 KLHL36 MSI2 FABP7 HSPA4 MELTF ARHGAP39 IMPDH2 CTTN WDR45B RPL18 ULK3 EIF1B GTF2H3 RANGAP1 SRSF8 PLXNA2 APOBEC3B FBXL12 EIF3I GSTO1 ACBD7 BNIP2
WASF1 DYNLT3 POLR3H NDEL1 DDT FAAP100 PXK C17orf75 MAP3K1 MAGEB2 CASZ1 MAGEC1 G3BP2 FER SPAG9 CPEB4 ANKRD28 CYTH3 WIPI1 ASB6 HPS5 VAT1 GPNMB HSPA2 POLL
DHRS11 ATP6V0D2 EP300 CNDP2 PPP1R11 OTUD7B APOD TOM1L1 PRKD1 CHML SORT1 GOLGA1 SASH1 MAPK7 CCDC134 ATOX1 CA8 FMN1 TNRC18 TRMT61A HS1BP3 MPDZ LMTK2 EIF1 FBXO9
IFT20 GOLGA4 KHDRBS3 ANAPC13 MANSC1 GATAD1 FBXL8 LIN54 TTL MATR3 TRERF1 ITGB8 TIMP3 CRIPT ABHD14B EVI5 S100B ANK2 UBE2B SRSF1 POMP STXBP6 MAPDA SNX4 TSN
TBX3 LZTS1 DUSP3 ARK2N WDSUB1 FEZ2 EEA1 AKT3 S100A1 BCOR MYO5A MDH1 GNPDA1 EPN2 PLCB4 GDAP2 TCEAL1 LARP6 CDK2 EIF4EBP1 FCER1G LLPH KIAA0930 UPP1 INPP5F
UBE2N RABIF SKIC8 QDPR AHSA1 PSMA5 SIX5 BOLA2B ERC1 MTPN WDR55 ATP6V1E1 ARIH2 ATP6V1B2 TNRC6C PPFIA1 SDCBP ADAT1 FRMD4A PRDX1 SCRN3 GSTM4 POLR1H KANK1 NCAPH2
GYG2 CBR3 NOP10 CLINT1 IVNS1ABP PAPSS1 PIR EIF5A2 PCLO SQSTM1 ZBTB2

Gene set: Melanoma SK-MEL-2 BTO:0003476 SKMEL2 NCI60
